Organism: Rattus norvegicus
Source: PANTHER Pathway, Enrichment Map gene sets
Note: members projected from human orthologs

Genes (56):
- Akt1 (AKT serine/threonine kinase 1)
- Akt2 (AKT serine/threonine kinase 2)
- Akt3 (AKT serine/threonine kinase 3)
- Araf (A-Raf proto-oncogene, serine/threonine kinase)
- Braf (B-Raf proto-oncogene, serine/threonine kinase)
- Cd247 (Cd247 molecule)
- Cd28 (Cd28 molecule)
- Cd3d (CD3 delta subunit of T-cell receptor complex)
- Cd3e (CD3 epsilon subunit of T-cell receptor complex)
- Cd3g (CD3 gamma subunit of T-cell receptor complex)
- Cd80 (Cd80 molecule)
- Cd86 (CD86 molecule)
- Chuk (component of inhibitor of nuclear factor kappa B kinase complex)
- Fos (Fos proto-oncogene, AP-1 transcription factor subunit)
- Grap2 (GRB2-related adaptor protein 2)
- Hras (HRas proto-oncogene, GTPase)
- Ikbkb (inhibitor of nuclear factor kappa B kinase subunit beta)
- Itpr1 (inositol 1,4,5-trisphosphate receptor, type 1)
- Jun (Jun proto-oncogene, AP-1 transcription factor subunit)
- Lat (linker for activation of T cells)
- Lck (LCK proto-oncogene, Src family tyrosine kinase)
- Lcp2 (lymphocyte cytosolic protein 2)
- Map2k1 (mitogen activated protein kinase kinase 1)
- Map2k2 (mitogen activated protein kinase kinase 2)
- Map3k1 (mitogen-activated protein kinase kinase kinase 1)
- Mapk1 (mitogen activated protein kinase 1)
- Mapk3 (mitogen activated protein kinase 3)
- Mapk8 (mitogen-activated protein kinase 8)
- Mapk9 (mitogen-activated protein kinase 9)
- Nck1 (NCK adaptor protein 1)
- Nck2 (NCK adaptor protein 2)
- Nfkbia (NFKB inhibitor alpha)
- Nras (NRAS proto-oncogene, GTPase)
- Pak1 (p21 (RAC1) activated kinase 1)
- Pak2 (p21 (RAC1) activated kinase 2)
- Pak3 (p21 (RAC1) activated kinase 3)
- Pik3c3 (phosphatidylinositol 3-kinase, catalytic subunit type 3)
- Pik3cb (phosphatidylinositol-4,5-bisphosphate 3-kinase, catalytic subunit beta)
- Pik3cd (phosphatidylinositol-4,5-bisphosphate 3-kinase, catalytic subunit delta)
- Pik3cg (phosphatidylinositol-4,5-bisphosphate 3-kinase, catalytic subunit gamma)
- Pik3r1 (phosphoinositide-3-kinase regulatory subunit 1)
- Pik3r2 (phosphoinositide-3-kinase regulatory subunit 2)
- Pik3r3 (phosphoinositide-3-kinase regulatory subunit 3)
- Plcg1 (phospholipase C, gamma 1)
- Ppp3ca (protein phosphatase 3 catalytic subunit alpha)
- Ppp3cb (protein phosphatase 3 catalytic subunit beta)
- Ppp3cc (protein phosphatase 3 catalytic subunit gamma)
- Prkcq (protein kinase C, theta)
- Ptprc (protein tyrosine phosphatase, receptor type, C)
- Rac1 (Rac family small GTPase 1)
- Raf1 (Raf-1 proto-oncogene, serine/threonine kinase)
- Sos1 (SOS Ras/Rac guanine nucleotide exchange factor 1)
- Vav1 (vav guanine nucleotide exchange factor 1)
- Vav2 (vav guanine nucleotide exchange factor 2)
- Vav3 (vav guanine nucleotide exchange factor 3)
- Zap70 (zeta chain of T cell receptor associated protein kinase 70)

Pathway: T cell activation
Identifier: P00053
